# gga-miR-6559-3p

Organism: Gallus gallus
Source: miRDB v6.0
Method: targets predicted by MirTarget, scored from 50 to 100; a score above 80 is most likely real

Predicted targets, score 80 to 90 (32):
ANAPC10 AOX1 ARF1 BACE2 CBX8 CLCC1 CNGA2 COL4A5 DDC E2F3 GOLM1 GUF1 HSPB11 INFG KANSL3 KCNQ2 KIF23 LAMA1 LCT MEMO1 NNT NR5A2 NT5E OTOGL PGK2
PIM3 RBFOX1 REV3L SERPINB1 SLITRK6 TBPL1 UBXN10

Predicted targets, score 90 to 100 (7):
- CTSO (cathepsin O)
- EPHA5 (EPH receptor A5)
- HEBP2 (heme binding protein 2)
- PLEKHH2 (pleckstrin homology, MyTH4 and FERM domain containing H2)
- SARNP (SAP domain containing ribonucleoprotein)
- SRSF1 (serine and arginine rich splicing factor 1)
- UBAC2 (UBA domain containing 2)

Transcript models since retired from RefSeq, score 80 or more (34):
XM_004935144 XM_004935357 XM_004945336 XM_004945338 XM_004945340 XM_004947099 XM_004947100 XM_004947102 XM_015277554 XM_015277555 XM_015283290 XM_015283295 XM_015283741 XM_015283742 XM_015284672 XM_015287500 XM_015288813 XM_015289831 XM_015294589 XM_015294593 XM_015294594 XM_015294595 XM_015295295 XM_015295296 XM_015296635
XM_015296636 XM_015296637 XM_015296639 XM_015296683 XM_015296684 XM_015296685 XM_015296946 XM_419826 XM_425704
